# SNU719

Organism: Homo sapiens
Source: Harmonizome dataset CCLE Cell Line Gene CNV Profiles
Set type: cell line
Association: gene-cell line associations by copy number variation of gene across cell lines
Measurement: copy number variation by microarray

cell line derived from stomach (Cancer Cell Line Encyclopedia)

High copy number (319):
NRXN1, ESPNP, LOC654342, CCZ1B, DNAJC15, GGT8P, LOC90784, FUNDC2P2, SUCLG1, DNAH6, MRPL35, MIR4779, CHMP3, KDM3A, SNORD94, RNF103, PTCD3, POLR1A, ELMOD3, CAPG, CD8A, VAMP8, SH2D6, CD8B, TRABD2A,
FAM133DP, GGCX, MAT2A, LOC100630918, SPMIP9, FOXI3, EIF2AK3, THNSL2, SMYD1, FABP1, KRCC1, MIR4780, ACTR3BP2, TGOLN2, IMMT, ST3GAL5, RETSAT, LOC284950, VAMP5, TMEM150A, C2orf68, RNF181, SFTPB, GNLY, USP39,
ATOH8, TMSB10, RPIA, MIR4436A, ANKRD36BP2, ANAPC1P1, FRRS1, LOC100132352, REEP1, KCMF1, TCF7L1, IRF8, SIRT2, NBPF15, ELK2AP, NFKBIB, CCER2, LOC728752, ZNF260, ZNF566, LOC644189, ZFP82, ZNF529, KIR2DL1, PLCD3,
CROCCP2, ZNF829, MIR3156-3, RPS9, ZNF345, LOC285074, KIR2DS4, ZNF790-AS1, ZNF790, SDHAP1, ZNF568, NBPF1, ZFP14, ZNF420, ZNF850, DNAAF10, PNO1, ZNF573, TSLIG3C, RASGRP4, EIF3K, MAP4K1, LGALS4, KIR3DL2, NEGR1,
DPYD, BMP10, ARHGAP25, C1D, PROKR1, CNRIP1, PLEK, WDR87, LOC644554, ZFP30, ZNF571, PPP3R1, LOC100631378, ZNF781, ZNF607, SPRED3, GGN, PSMD8, FBXO48, RYR1, LGALS7B, CAPN12, LGALS7, RINL, HNRNPL,
ECH1, CYTOR, NFU1, LOC100133920, SNORA36C, LOC284412, ZNF383, ZNF585B, ZNF585A, MST1P2, GFPT1, C2orf78, STAMBP, ACTG2, TPRKB, DUSP11, DGUOK, GKN2, MIR3126, MTHFD2, TET3, BOLA3, MOB1A, BOLA3-DT, ZNF571-AS1,
ZNF540, ZNF570, ZNF793, YIF1B, CATSPERG, C19orf33, KCNK6, DPF1, SPINT2, PPP1R14A, POTEF, HK2, ETAA1, SEMA4F, TACR1, MEIS1-AS3, MIR4778, POLE4, EGR4, ACTN4, PCGF1, TLX2, LBX2, LBX2-AS1, WBP1,
MRPL53, DQX1, MOGS, TTC31, CCDC142, RAB11FIP5, C2orf81, INO80B, WDR54, INO80B-WBP1, RTKN, LOC729737, ANTXR1, DOK1, M1AP, CENPBD2P, GKN1, ZNF875, AUP1, LOXL3, HTRA2, SIPA1L3, MIR5000, LOC644838, EMX1,
CCT7, FBXO41, DCTN1-AS1, SLC4A5, DCTN1, SPR, NOTO, SMYD5, PRADC1, DYSF, ZNF638, SNRNP27, AAK1, MZF1, LOC100131691, TGFA, TEX261, CD207, ANKRD53, OR7E91P, FIGLA, CLEC4F, ATP6V1B1, ZNF569, ZNF527,
EVA1A, SFXN5, ALMS1, CYP26B1, ASPRV1, MXD1, NAT8, VAX2, ADD2, PI4KAP1, TMEM191B, RIMBP3, MPHOSPH10, PAIP2B, PCYOX1, SNRPG, TIMCC, TIA1, GMCL1, GCFC2, APLF, PCBP1, UGP2, LINC00309, FAR2P1,
SERTAD2, LOC339807, ACTR2, PCBP1-AS1, SPRED2, SLC1A4, LOC400958, CEP68, SNAR-H, C2orf42, LOC100132215, OTX1, DBIL5P2, VPS54, LGALSL, BCYRN1, RAB1A, MIR4434, AFTPH, MDH1, MEIS1, FAM161A, CCT4, MIR5192, TMEM17,
SHH, ANXA4, B3GNT2, LINC01816, ZNF567, WDPCP, COMMD1, FGL2, RFPL4A, NAGK, CCDC146, XPO1, RBFOX3, EXOC6B, MRPL19, GSAP, ZNF382, ZNF461, RNF32, RNF32-DT, LOC285889, LINC00244, EHBP1, MIR153-2, NAT8B,
SNORA70B, PEX13, APTR, REG1B, REG3G, MNX1, MNX1-AS1, PTPN12, NOM1, RSBN1L, LMBR1, MICU3, MRPS12, SARS2, RPL13AP17, LOC100506585, UBE3C, DNAJB6, FBXO17

Low copy number (93):
- SLC9A6 (solute carrier family 9 member A6)
- CADPS2 (calcium dependent secretion activator 2)
- TEX13B (testis expressed 13B)
- MMGT1 (membrane magnesium transporter 1)
- FCRL6 (Fc receptor like 6)
- PHIP (PHIP subunit of CUL4-Ring ligase complex)
- COX6C (cytochrome c oxidase subunit 6C)
- ABCC5 (ATP binding cassette subfamily C member 5)
- ERRFI1 (ERBB receptor feedback inhibitor 1)
- PARK7 (Parkinsonism associated deglycase)
- TNFRSF9 (TNF receptor superfamily member 9)
- UTS2 (urotensin 2)
- CCDC148-AS1 (CCDC148 antisense RNA 1)
- INSYN2A (inhibitory synaptic factor 2A)
- LAPTM4B (lysosomal protein transmembrane 4 beta)
- ERC2-IT1 (ERC2 intronic transcript 1)
- MIR3938 (microRNA 3938)
- CCDC148 (coiled-coil domain containing 148)
- MIR3918 (microRNA 3918)
- DYNLT1 (dynein light chain Tctex-type 1)
- OSTCP1 (oligosaccharyltransferase complex subunit pseudogene 1)
- SYTL3 (synaptotagmin like 3)
- SCARNA22 (small Cajal body-specific RNA 22)
- NELFA (negative elongation factor complex member A)
- TMEM181 (transmembrane protein 181)
- WTAP (WT1 associated protein)
- SOD2 (superoxide dismutase 2)
- PHACTR4 (phosphatase and actin regulator 4)
- LOC255654
- TFB2M (transcription factor B2, mitochondrial)
- AMER1 (APC membrane recruitment protein 1)
- CNST (consortin, connexin sorting protein)
- NSD2 (nuclear receptor binding SET domain protein 2)
- EZR (ezrin)
- TAGAP (T cell activation RhoGTPase activating protein)
- SMR3A (submaxillary gland androgen regulated protein 3A)
- RAD52 (RAD52 DNA repair protein)
- SMR3B (submaxillary gland androgen regulated protein 3B)
- RSPH3 (radial spoke head 3)
- TRAF3 (TNF receptor associated factor 3)
- RCC1 (regulator of chromosome condensation 1)
- SNHG3 (small nucleolar RNA host gene 3)
- ADAMTSL3 (ADAMTS like 3)
- ITGAV (integrin subunit alpha V)
- CENPW (centromere protein W)
- IMMP2L (inner mitochondrial membrane peptidase subunit 2)
- CLASP2 (cytoplasmic linker associated protein 2)
- LINC02901 (long independently transcribed non-coding RNA 2901)
- FNDC1 (fibronectin type III domain containing 1)
- TMEM144 (transmembrane protein 144)
- DCDC1 (doublecortin domain containing 1)
- ASCC3 (activating signal cointegrator 1 complex subunit 3)
- MPHOSPH6 (M-phase phosphoprotein 6)
- LRRN3 (leucine rich repeat neuronal 3)
- MZT2B (mitotic spindle organizing protein 2B)
- SUCLG2 (succinate-CoA ligase GDP-forming subunit beta)
- R3HDM1 (R3H domain containing 1)
- SAMD12 (sterile alpha motif domain containing 12)
- SHROOM4 (shroom family member 4)
- VPS13B (vacuolar protein sorting 13 homolog B)
- E2F3 (E2F transcription factor 3)
- NR3C2 (nuclear receptor subfamily 3 group C member 2)
- ARHGEF38 (Rho guanine nucleotide exchange factor 38)
- PPP2R2B (protein phosphatase 2 regulatory subunit Bbeta)
- RAF1 (Raf-1 proto-oncogene, serine/threonine kinase)
- NRG1 (neuregulin 1)
- TUBA3E (tubulin alpha 3e)
- HLA-A (major histocompatibility complex, class I, A)
- SRPX (sushi repeat containing protein X-linked)
- AFG2A (AAA ATPase AFG2A)
- SASH1 (SAM and SH3 domain containing 1)
- VCX (variable charge X-linked)
- SYTL5 (synaptotagmin like 5)
- POU5F2 (POU domain class 5, transcription factor 2)
- LPP (LIM domain containing preferred translocation partner in lipoma)
- ANK3 (ankyrin 3)
- LILRA3 (leukocyte immunoglobulin like receptor A3)
- CPA6 (carboxypeptidase A6)
- SMYD3 (SET and MYND domain containing 3)
- ERC1 (ELKS/RAB6-interacting/CAST family member 1)
- CDKAL1 (CDKAL1 threonylcarbamoyladenosine tRNA methylthiotransferase)
- MED1 (mediator complex subunit 1)
- FAF1 (Fas associated factor 1)
- NCKAP5 (NCK associated protein 5)
- EPHA3 (EPH receptor A3)
- FBXL20 (F-box and leucine rich repeat protein 20)
- GMEB2 (glucocorticoid modulatory element binding protein 2)
- DPY19L2P2 (DPY19L2 pseudogene 2)
- TXNRD1 (thioredoxin reductase 1)
- EID3 (EP300 interacting inhibitor of differentiation 3)
- DOCK1 (dedicator of cytokinesis 1)
- ARB2A (ARB2 cotranscriptional regulator A)
- NAALADL2-AS3 (NAALADL2 antisense RNA 3)
